Organism: Arabidopsis thaliana
Source: Gene Ontology annotations
Aspect: molecular function
Evidence codes: EXP inferred from experiment; IBA biological aspect of ancestor; IDA direct assay; IEA electronic annotation; ISS sequence or structural similarity

Genes annotated directly (17):
- AT5G11340 (Acyl-CoA N-acyltransferases (NAT) superfamily protein): enables, IDA PMID:32457093
- MCC1 (MEIOTIC CONTROL OF CROSSOVERS1): enables, IEA; IBA
- AT1G26220 (Acyl-CoA N-acyltransferases (NAT) superfamily protein): enables, ISS
- AT1G72030 (Acyl-CoA N-acyltransferases (NAT) superfamily protein): enables, EXP PMID:32633465; IEA; IBA
- AT4G19985 (Acyl-CoA N-acyltransferases (NAT) superfamily protein): enables, EXP PMID:32633465
- AT5G13780 (Acyl-CoA N-acyltransferases (NAT) superfamily protein): enables, IEA; IBA
- AT1G24040 (Acyl-CoA N-acyltransferases (NAT) superfamily protein): enables, EXP PMID:32633465; IEA
- AT5G16800 (Acyl-CoA N-acyltransferases (NAT) superfamily protein): enables, IEA; IBA
- AT2G39000 (Acyl-CoA N-acyltransferases (NAT) superfamily protein): enables, EXP PMID:25951519; EXP PMID:32633465; IEA
- AT5G58450 (Tetratricopeptide repeat (TPR)-like superfamily protein): enables, IDA PMID:31744933
- ATMAK3 (Acyl-CoA N-acyltransferases (NAT) superfamily protein): enables, IDA PMID:12897255; IEA; IBA
- AT2G39020 (Acyl-CoA N-acyltransferases (NAT) superfamily protein): enables, ISS; IEA
- AT2G04845 (Acyl-CoA N-acyltransferases (NAT) superfamily protein): enables, ISS
- AT1G03150 (Acyl-CoA N-acyltransferases (NAT) superfamily protein): enables, IDA PMID:31744933; IBA
- AT2G06025 (Acyl-CoA N-acyltransferases (NAT) superfamily protein): enables, EXP PMID:32633465; IEA
- AT4G28030 (Acyl-CoA N-acyltransferases (NAT) superfamily protein): enables, EXP PMID:32633465; IEA
- NSI (nuclear shuttle interacting): enables, EXP PMID:32633465; IEA

Further genes annotated to more specific terms (1):
- AT1G18335 (Acyl-CoA N-acyltransferases (NAT) superfamily protein)

GO term: protein-N-terminal amino-acid acetyltransferase activity
Catalysis of the reaction: acetyl-CoA + an N-terminal L-alpha-aminoacyl-[protein] = CoA + H+ + N-terminal Nalpha-acetyl-L-alpha-aminoacyl-[protein].
Identifier: GO:0004596
Synonyms: acetyl-CoA:peptide alpha-N-acetyltransferase activity; acetyl-CoA:peptide nalpha-acetyltransferase activity; nalpha-acetyltransferase activity; peptide alpha-N-acetyltransferase activity; protein N-terminal acetyltransferase activity
Parent terms: is a protein N-acetyltransferase activity
Child terms with annotated genes: protein-N-terminal-alanine acetyltransferase activity (7); protein N-terminal-methionine acetyltransferase activity (9); tubulin N-terminal-methionine acetyltransferase activity (1); protein N-terminal-serine acetyltransferase activity (8)
